microRNA set: RP11-932O9.7
Species: Homo sapiens
Database: miEAA, NPInter mature

microRNAs (1):
hsa-miR-106a-3p
